GO term: regulation of immune response
Species: Danio rerio
Database: Gene Ontology annotations
Description: Any process that modulates the frequency, rate or extent of the immune response, the immunological reaction of an organism to an immunogenic stimulus.
Identifier: GO:0050776
Parent terms: is a regulation of immune system process; is a regulation of response to stimulus
Regulates: regulates immune response
Child terms with annotated genes: immune response-regulating signaling pathway (56); regulation of adaptive immune response (8); regulation of immune response to tumor cell (1); regulation of humoral immune response (6); regulation of innate immune response (86); regulation of T-helper cell differentiation (4); negative regulation of immune response (14); positive regulation of immune response (110); regulation of antigen receptor-mediated signaling pathway (4)
Aspect: biological process
Evidence codes: IBA biological aspect of ancestor; IDA direct assay; IEA electronic annotation; IMP mutant phenotype

Genes annotated directly (4):
- bcl6aa (BCL6 transcription repressor aa): acts upstream of or within, IMP PMID:36389136
- fam76b (family with sequence similarity 76 member B): acts upstream of or within, IMP PMID:37838209
- naxd (NAD(P)HX dehydratase): acts upstream of or within, IMP PMID:41621837
- nlrc5 (NLR family, CARD domain containing 5): acts upstream of or within, IDA PMID:29454830

Genes annotated directly: involved in, IBA (6):
card14, card9, inppl1a, inppl1b, otud5a, otud5b

Genes annotated directly: involved in, IEA (5):
zgc:113337, sc:d189, cd8b, pianp, hcst

Further genes annotated to more specific terms (159):
sarm1, tlr5a, c9, tlr2, c7a, si:dkey-1h24.6, lgals9l3, masp2, si:ch211-171h4.6, mhc2dhb, ifi35, myd88, fyna, dusp22b, zdhhc1, si:dkey-42l23.5, ninj1, si:dkey-10c21.1, cfb, klhl6, rsad2, syk, abhd8b, nlrp1, tlr20f,
si:dkey-224b4.5, atad5b, trim33l, n4bp1, tlr4bb, ecsit, colec11, si:dkey-42l23.7, tespa1, cptp, si:dkey-117a8.1, mhc2d8.35a1, si:ch211-180a12.2, zdhhc12a, siva1, si:ch1073-280e3.1, zdhhc18a, rnf115b, tlr8b, si:ch211-215k15.4, cmklrl2, kmt5b, si:dkey-70p6.1, tlr22, abl1,
cmklr1l1, fer, prkcbb, pycard, tlr21, fbxo38, mhc2dbb, mhc2d8.46a, tnfaip3, cnbpb, c4, cd79a, ythdf2, gpatch3, kitb, spns2, cgasa, usp4, otud4, loxl3b, parp1, btla, il15l, c6.2, tlr4ba,
tlr9, b2m, dusp22a, c8b, chadla, mhc2d8.35b2, gramd4a, fpr1, si:dkey-42l23.4, acod1, supt5h, lgals8a, cmklr2, mhc2d4b, tlr4al, lgals8b, fynb, kita, cactin, mettl3, lacc1, susd4, caspa, si:ch73-160i9.3, caspb,
samhd1a, mapk8b, cav1, c5ar1, cd248a, cadm1a, abhd8a, zdhhc18b, nlrx1, nfam1, si:dkey-237j10.2, parp9, lgr4, opa1, si:ch73-236c18.9, brd4, sash3, c6.1, rasgrp4, gramd4b, parp14rs1, tlr20.2, zdhhc12b, si:dkey-211g8.1, si:ch1073-376c22.1,
si:ch73-359m17.2, slc39a6, slc15a2, cd248b, mhc2dga, si:ch73-160i9.1, c1qc, pik3r6b, nlrp3, otop1, gch1, cd79b, lats2, sting1, mavs, pias4a, tp53bp1, masp1, illr3, zdhhc5a, zdhhc5b, loxl3a, si:ch73-236c18.8, b2ml, nod1,
sh2b2, tirap, zmp:0000001006, nek7, stmp1, rnf185, akirin2, fadd, c7b
